Pancreas
Homo sapiens, miEAA, miRWalk Organs mature

microRNAs (14):
hsa-miR-143-3p, hsa-miR-182-5p, hsa-miR-194-5p, hsa-miR-197-3p, hsa-miR-200b-3p, hsa-miR-200c-3p, hsa-miR-21-5p, hsa-miR-26b-5p, hsa-miR-298, hsa-miR-30a-5p, hsa-miR-34a-5p, hsa-miR-374a-5p, hsa-miR-429, hsa-miR-520h
